GO term: basal dendrite morphogenesis
Species: Macaca mulatta
Database: Gene Ontology annotations
Description: The process in which the anatomical structures of a basal dendrite are generated and organized.
Identifier: GO:0150019
Parent terms: is a dendrite morphogenesis; part of basal dendrite development
Child terms with annotated genes: basal dendrite arborization (1)
Aspect: biological process
Evidence codes: IEA electronic annotation

Genes annotated directly (1):
- TAOK2 (TAO kinase 2): involved in, IEA
